# PD232170

Organism: Homo sapiens
Source: Probes & Drugs

Targets (5):
- ALDH1A1 (aldehyde dehydrogenase 1 family member A1): biochemical pActivity 4.85
- AMPC: biochemical pActivity 5.0
- HPGD (15-hydroxyprostaglandin dehydrogenase): biochemical pActivity 4.45
- LMNA (lamin A/C): biochemical pActivity 7.55
- PTPN11 (protein tyrosine phosphatase non-receptor type 11): biochemical pActivity 5.05
